Organism: Homo sapiens
Source: ChEA3 tissue library, endocrine glands
Content: genes co-expressed with the factor in samples of this tissue

Co-expressed genes (300):
POLDIP2, UCHL3, PTCHD3P1, ORAI3, CFAP99, RPS21P4, RP11-123K3.4, PINK1, ANTXRLP1, ATF7, AC213203.1, GOLGA8M, RP11-73B2.6, TTC36, RP4-614O4.11, PLGLB2, ALX3, PRB3, ENPP7P4, CDIPTOSP, DDN, COCH, RP5-937E21.8, RP11-403I13.4, SYNM,
RP3-465N24.5, BP-2171C21.2, RP11-266K4.1, TSSK1B, PFN1P3, RP11-369J21.13, XXBAC-BPG181B23.6, CTD-2547E10.6, RNY4P13, RP11-382B18.5, RP11-23J9.6, XXBAC-BPG32J3.20, DEFB109A, CXorf51B, PPP1R2B, RP11-204M4.2, RP11-495P10.10, NBPF5P, RP11-303G3.6, FAM236A, BMS1P21, PGBD4P3, TRPC5OS, DEFB109D, RP11-206L10.8,
CCDC179, ANKRD62P1, ADAM7, BMS1P3, RP11-84A14.6, NKAPP1, KIAA0040, TRBV27, RP11-794P6.2, RP1-172N19.1, RP11-402G3.5, SLC25A24P1, MRPL35P3, CALML3, SAA2-SAA4, RPSAP41, RP11-322N21.2, AC010547.9, HSFY2, REP15, MICE, ZNF705A, ENPP7P3, OR2C3, AC096579.13,
UGT2B17, C16orf82, CTD-2313N18.7, RP11-27I1.4, TDH, DEFB109B, XX-FW81066F1.2, PARP4P3, RP11-343C2.7, ZNF518A, RP11-402G3.3, TBC1D14, ENPP7P1, RP11-903H12.5, PPP1R2P1, RP11-96L14.8, RNASE2, PRSS51, SPINK7, RP11-322E11.6, DPYS, TRGV2, RP11-249L12.1, RP11-119D9.4, RNASE11,
H3-4, ZNF512, ZNF705EP, CATSPERZ, AC092835.2, MIPEPP3, TEX21P, GUCY2C, TP53TG3, AC090958.5, RP5-905H7.10, CAPN3, PPP1R2, CTD-2285G11.1, OR6E1P, PCBP2, AC007875.2, GREP1, CLDN34, HCG27, RP11-23J9.7, PFN1P6, PFN1P8, RP11-262H14.11, SCAMP1,
RPL23AP1, LMAN1L, RNF2P1, RP11-141C7.5, TUBA3C, LA16C-306E5.2, IFNG, MCHR2, OR10R2, RP11-77K12.5, RP11-645C24.4, IFITM4P, PPP1R2P2, OFD1P6Y, CH17-472G23.1, BMS1P4, RP11-551L14.8, TRGV3, CYP4F25P, KLRA1P, ALG1L2, RP11-403F21.4, CLEC12B, RP11-55J15.2, AC000095.12,
RP11-702H23.2, CCPG1, MT1X, TRIM26BP, RP11-141C7.2, LY6L, MED28P7, AC098826.5, ACMSD, ACOT6, ULK4P1, RP11-508N22.9, CDR1, ADGRG3, RP11-506K19.1, ADAM5, ANTXRL, H3P4, AL450992.6, RP11-50E11.2, PFN1P4, ATE1OSP, RP11-368M16.7, OR10R3P, MMP12,
AC131097.4, AC108938.5, MBL1P, RP11-236F9.2, AC027682.1, RP11-403P17.5, LILRA3, ANKRD18DP, IDI2, RP11-131M6.1, RP11-392E22.5, RP11-248C1.3, NBPF4, DEFB131A, RNASE4, RP11-104H15.12, RP11-746M1.2, RP11-104G3.2, TTC4P1, AC005779.2, PRM2, VXN, CST13P, FXYD6-FXYD2, RPSAP65,
TUBA3D, CTD-2134P3.2, IL21, RP11-553K23.2, ZCCHC18, RP11-100G15.10, HAPSTR1, GFOD3P, TEX12, SPEM1, NBPF1, ATXN3L, RBMY1A1, ADAD2, MT1DP, LDC1P, C5orf67, AC009120.3, TMED11P, ZBTB32, GS1-259H13.13, SORD2P, RP11-407P15.1, RPL23AP51, PDZK1P1,
RBBP4P2, FRG2KP, BMS1P7, ZP3RP, CFAP47, CALHM6, RP11-690I21.3, MAL2, KRT89P, AP005242.1, TMEM202, RP11-1223D19.1, OR6F1, RP13-210D15.9, AC007272.3, RP11-157L3.6, DNAJB8, MLEC, TMEM102, KIZ, RP13-33H18.1, PARG, SMURF2P1, SUGT1, LBX1,
MGAM2, ERLEC1P1, RP11-815J4.6, AC018804.6, RP13-210D15.4, FAM90A2P, CD99P1, GS1-600G8.4, SSPN, C1QTNF9B, RP11-213G2.1, CTB-161M19.2, PFN1P10, RP11-451G4.2, RP11-340E6.1, CTD-2666L21.1, RP11-885B4.2, KIF28P, KCNJ10, ZBTB45P1, CXorf49, CXorf49B, RP11-43F13.1, PRM1, CMTM2,
NAA60, RP11-295P9.13, ANOS2P, C1QTNF9, OR7E101P, FAM90A26, RP11-146B14.1, VPS11, RP11-408E5.4, SERTM2, R3HDM2, IGKJ2, DES, HMGB1P35, BOD1L2, TSSK2, DCAF8L2, KRTAP5-2, ATP8A2P1, RP11-113D6.10, RP11-265D19.6, FTCDNL1, RP11-611O2.3, AGAP10P, ACSM5P1

Transcription factor: ZBED1 (zinc finger BED-type containing 1)
